MP:0010825 abnormal lung saccule morphology
Mus musculus, Enrichr library MGI Mammalian Phenotype 2017

Set type: genes associated with a phenotype

Genes (23):
Adam17, Hoxa5, Mapk6, Nkx2-1, Tgfb3, Dhcr7, Trip11, Gata4, Shh, Mapk8ip3, Stk40, Vangl2, Rassf9, Abca3, Foxf1, Kcnj13, Pthlh, Nfib, Itga8, Bmper, Lamc1, Zfp148, Celsr1
